Organism: Homo sapiens
Source: Harmonizome dataset DISEASES Text-mining Gene-Disease Association Evidence Scores
Set type: disease
Association: gene-disease associations from automated text-mining of biomedical literature
Measurement: association by text-mining

Genes (665):
GJB2, SLC26A4, GJB6, COCH, KCNQ4, GJB3, MYO7A, COL4A5, ATP6V1B1, SLC19A2, BSND, ATP6V0A4, WFS1, UCN, MYH9, USH2A, USH1C, TMC1, KCNJ10, COL11A2P1, COL11A2, OTOF, RPS19, CDH23, TECTA,
SOX10, PAX3, ATOH1, SLC52A3, GSDME, POU3F4, COL4A4, SLC26A5, COL4A3, MYO6, KCNE1, ALMS1, PRPS1, CRLF1, POU4F3, EYA4, GATA3, KCNJ16, A1BG, FOXI1, EDNRB, STRC, STRCP1, HTR3A, MYO1C,
MITF, NDP, NOTCH1, MRPS12, SLC17A8, BDNF, TMPRSS3, CHD7, HSPA4, TECTB, COL11A1, SALL1, USH1G, CLCNKB, TIMM8A, DNAH8, NTF3, KCNQ1, AQP2, PCDH15, UBR1, MYO1E, COL1A1, MYO15A, CATSPER2,
OTOG, CLDN14, TSPEAR, EDN3, MYO1F, ZNF57, NLRP3, MYH14, AVP, BARHL1, AQP6, DCANP1, PDZK1IP1, DGCR2, SLC26A2, SLITRK6, SERGEF, RELN, PTPRJ, GJB4, IL1RN, ELP1, TMIE, PEX19, PTPN11,
OTOS, GIPC3, PRKAR1A, CLCNKA, AQP7, UBIAD1, GPSM2, COL9A1, TMPRSS4, HASPIN, PPBPP1, MYO1A, TAF7L, NF2, PAX2, ADGRV1, HAS1, OTOP1, AK2, SLC52A1, COX19, HHLA1, SERAC1, NOG, DIAPH1,
COL2A1, ATP2B2, HYLS1, COL4A6, ZAN, PJVK, WHRN, TMC2, DSPP, TMEM164, GRHL2, QSOX2, PTPRQ, GJA1, SLC12A2, ACTG1, TNFRSF11B, NEUROG1, FGFR3, AQP5, TPRN, POLG, GSK3B, SNAI2, CEP250,
BCAP31, SUN1, OPA3, CHST15, KCNJ1, NXT2, TIMM9, RTL9, LOXHD1, POMC, TBX4, HOXA1, BMP2, NEUROD1, PDSS1, CLPP, TAC1, IARS2, SLC4A1, CLDN9, HSD17B4, ZNF664, TPO, ARFRP1, NBEAL1,
BEGAIN, IGF1, POLR1C, COX10, MYO3A, MIR96, OSGIN2, HSPA4L, HMX2, PHEX, PGRMC1, TBL1Y, OPA1, CISD2, SLC4A11, IL1R2, CTBP2, SLC29A3, CYB5B, BMP4, FOS, APPL1, FGF17, AMMECR1, OTX1,
ASPSCR1, CACNA1F, PEX6, CRYL1, LIG3, TIMM8B, PDP1, MYH15, HTR1A, AQP3, IP6K1, IARS1, CD79A, TUFM, TNFRSF1B, MAP2K2, CLPX, LRP2, FGF3, MTHFR, COQ6, KPTN, ZFHX4, KCNE3, VSX1,
KCNJ14, COL1A2, INS, F5, ALG12, SCNN1A, RNASEH2B, MKLN1, HLA-A, GFI1, LHX3, ADD3, ODF2, TACR1, BMP3, RAB33A, ESPN, GUCY2F, MPO, F2, FLRT3, SOX2, LGI2, OCM2, SLC12A3,
SLC26A3, FSHB, PPY, TBX2, MYO9A, COX17, GJB5, URI1, TAOK1, OCM, TLR10, UBE3B, PSMC3IP, PTGFR, TIMM22, NAPEPLD, ARID1B, MPZ, PTPRM, AMER1, CBLN1, NFRKB, INSC, TNF, IP6K2,
PDE8A, CHCHD4, IL17RD, RAB12, SGSM3, TPCN2, BTD, LRRTM1, PATE1, KCNE5, NID1, GUCA2B, CHSY1, CDH19, CALB1, ATP11A, IGLV6-57, IGBP1, COX15, GLA, HLA-C, ALB, DHH, KLF10, BCS1L,
FTL, FTH1, AHSA1, PLCE1, KCNJ9, EYA1, GJB1, TGFB1, SCO2, DLX5, LORICRIN, PRTN3, PTER, ABHD12, ADAMTS15, SEMG1, CDIP1, MAP2K1, TRMU, BMPER, MECOM, TG, RAB40AL, LHFPL5, SH3RF1,
TBC1D24, PCARE, ATP12A, NES, ATP4A, FGFR1, CIB2, OTOP3, JUN, PROKR2, CD46, KCNJ4, MIR183, FGF12, OTOP2, ADAR, BTK, COX11, MYCL, SLC7A5, PRDM5, FHL2, BAZ1B, ITGA8, EXTL3,
GDNF, HS6ST1, ACTB, GJC3, CAMK2B, EN1, ALPG, ALPP, ALPL, LTO1, GPD1L, EYA2, HARS1, IL1B, AQP4, TOMM20, TRIM37, HAND1, INTS11, ERCC2, MYO5B, AQP1, FGF13, CALM3, CALM2,
TBX1, PPFIA1, KCNJ12, CALM1, LRP5, CTDSP2, VPS13B, REN, SUCLA2, SPRR1B, PTPRN2, TK2, MRI1, ERCC5, AGPS, DCAF17, CKMT1A, EFTUD2, NCS1, LHX1, MED12, MYH2, NOP56, SALL2, PVALB,
DYNLT1, SEM1, CRP, PTH, TAS2R38, SOX8, FN1, TTPA, SERPINB4, DLX6, SLC12A1, RNASE2, DNM2, CD151, IGFALS, TES, CA2, FOXF2, SLC17A7, C19orf12, CKMT1B, HMGA2, EML1, HSPA8, PROK2,
BTG3, EMG1, GYG1, UNK, HRH1, RBM10, FLNA, MORF4, CALCA, CASP3, SIX1, CDKN1C, IL1RAP, CD4, VPS33B, HMX1, SLC19A3, CDK5RAP2, CLDN10, ABCC8, RP2, CIB1, FBXO2, FZD10, CELF2,
HES5, CLRN1, NSMF, NGF, ACSL4, EGR2, COQ2, TBX22, GC, GZMK, CRMP1, NR1D1, CHN1, CD226, ZNF469, SCO1, FNDC3A, KCNG1, POU2F1, PRKCH, WIPF2, PDE9A, CALB2, MAPK8, GAB1,
GFI1B, FZD9, RET, COL9A3, OXTR, PDE8B, DENND2B, FOLR1, IFT122, SHANK2, CLDN2, EPB41, BIN2, SLC43A2, CCL8, ACRV1, FBXW2, TNIP1, HEY2, PRSS21, RGS5, CLDN6, SP3, OMG, NEDD4L,
HSPA1B, KCNJ5, KCNJ8, GREM2, PDE10A, P2RY2, DFFB, KCNJ13, TLR8, KCNA1, SLC50A1, KCNJ2, HPN, EFS, ICAM1, PIDD1, TSPO, CLDN11, CCL13, MMP11, NCOA1, NFKB1, SIK1, IRF7, PNOC,
MON1A, SLC25A16, SLC1A3, ADD1, CCR2, HSPA1A, SGK1, ARHGEF1, TNFAIP3, HLA-DPB1, CNOT2, MLN, CLEC3B, FRZB, TBPL1, NPPA, ACKR5, PDE4D, BMPR1B, BMP5, FUT2, PTGER4, S100B, CASP7, CLDN4,
NDUFS7, PRDX5, HLA-DRB4, HSD11B1, EGR3, SMAD6, HLA-DRB5, SELL, ITGA4, VIP, FMN1, MYD88, NDUFB9, MATN3, ASPN, IVL, BCL6, HDC, GAST, SERPINA9, TSPAN16, FRY, TARBP2, RUNX2, ZBTB7A,
BMPR1A, THBD, SHF, RPTOR, MBD1, PHLPP1, CNR1, CNR2, KMT2A, PROS1, AP1M2, CCL20, AP2M1, TPRG1L, KEL, ANXA1, FASLG, FAT1, PCLAF, NTS, CETP, TSKU, PRDX6, OPRM1, WARS1,
F11R, NCR3, CCK, NOS3, CCL2, BCR, C3, XDH, MGAM, CALCR, SLC6A7, WNK1, MCM8, AGT, ARSH, CACNA1A, IDS, C4A, HSD11B2, RNF43, BIRC2, VCAM1, SUCLG1, ZBTB32, OAT,
TRPV4, MAPK1, HLA-DQB3, XPC, GAL, CTBS, PRPS2, XPA, SMPD1, BBS10, JAG1, ITGB3, CNTN4, S1PR5, PTPN22, GAD1, CHD4, ADGRL4, P2RX2, FOXC1, SPRY4, ESRRB, EHMT1, TCF21, PI3,
CTTN, AGAP2, MYOF, GYPC, NARS1, DCX, S100A12, MMP23B, TXN, AIFM1, FBL, SULT2B1, BMPR2, MEF2D, NDRG1

Set: inner ear disease
